Organism: Homo sapiens
Source: miEAA, GO Annotations indirect mature

microRNAs (218):
hsa-let-7b-5p, hsa-miR-1-3p, hsa-miR-106a-5p, hsa-miR-106b-3p, hsa-miR-106b-5p, hsa-miR-10a-5p, hsa-miR-10b-5p, hsa-miR-1206, hsa-miR-1207-5p, hsa-miR-122-5p, hsa-miR-1226-5p, hsa-miR-1228-3p, hsa-miR-1228-5p, hsa-miR-1238-3p, hsa-miR-124-3p, hsa-miR-124-5p, hsa-miR-1250-3p, hsa-miR-125b-5p, hsa-miR-126-5p, hsa-miR-1285-3p, hsa-miR-135b-3p, hsa-miR-147a, hsa-miR-149-5p, hsa-miR-153-5p, hsa-miR-155-5p,
hsa-miR-1587, hsa-miR-15a-5p, hsa-miR-15b-5p, hsa-miR-16-5p, hsa-miR-17-5p, hsa-miR-1825, hsa-miR-183-3p, hsa-miR-185-5p, hsa-miR-186-5p, hsa-miR-192-5p, hsa-miR-193b-3p, hsa-miR-196a-3p, hsa-miR-197-3p, hsa-miR-1976, hsa-miR-199a-5p, hsa-miR-199b-5p, hsa-miR-20a-5p, hsa-miR-20b-5p, hsa-miR-215-5p, hsa-miR-221-3p, hsa-miR-221-5p, hsa-miR-24-3p, hsa-miR-25-3p, hsa-miR-25-5p, hsa-miR-26b-5p,
hsa-miR-29b-3p, hsa-miR-30a-5p, hsa-miR-30b-5p, hsa-miR-30c-5p, hsa-miR-30d-5p, hsa-miR-30e-5p, hsa-miR-3120-5p, hsa-miR-3158-3p, hsa-miR-3158-5p, hsa-miR-3175, hsa-miR-3185, hsa-miR-3187-5p, hsa-miR-32-5p, hsa-miR-3200-5p, hsa-miR-329-3p, hsa-miR-335-5p, hsa-miR-339-5p, hsa-miR-342-3p, hsa-miR-3609, hsa-miR-3616-3p, hsa-miR-362-3p, hsa-miR-3620-3p, hsa-miR-3620-5p, hsa-miR-363-3p, hsa-miR-3663-3p,
hsa-miR-3663-5p, hsa-miR-3664-5p, hsa-miR-367-3p, hsa-miR-3672, hsa-miR-3689d, hsa-miR-3714, hsa-miR-375-3p, hsa-miR-377-3p, hsa-miR-3910, hsa-miR-3925-3p, hsa-miR-3941, hsa-miR-411-5p, hsa-miR-4251, hsa-miR-4255, hsa-miR-4284, hsa-miR-4306, hsa-miR-4329, hsa-miR-4421, hsa-miR-4437, hsa-miR-4477a, hsa-miR-4502, hsa-miR-4522, hsa-miR-4640-3p, hsa-miR-4640-5p, hsa-miR-4644,
hsa-miR-4674, hsa-miR-4691-5p, hsa-miR-4709-5p, hsa-miR-4717-3p, hsa-miR-4719, hsa-miR-4721, hsa-miR-4722-3p, hsa-miR-4726-5p, hsa-miR-4728-5p, hsa-miR-4736, hsa-miR-4755-3p, hsa-miR-4763-3p, hsa-miR-4767, hsa-miR-4786-3p, hsa-miR-4793-3p, hsa-miR-4795-5p, hsa-miR-4796-3p, hsa-miR-483-3p, hsa-miR-484, hsa-miR-497-3p, hsa-miR-500a-3p, hsa-miR-506-3p, hsa-miR-508-5p, hsa-miR-5093, hsa-miR-515-5p,
hsa-miR-5189-3p, hsa-miR-5189-5p, hsa-miR-5193, hsa-miR-5197-5p, hsa-miR-519d-3p, hsa-miR-519d-5p, hsa-miR-519e-5p, hsa-miR-526b-3p, hsa-miR-541-3p, hsa-miR-548ah-5p, hsa-miR-5582-5p, hsa-miR-5695, hsa-miR-5699-3p, hsa-miR-570-3p, hsa-miR-574-5p, hsa-miR-603, hsa-miR-6075, hsa-miR-612, hsa-miR-6125, hsa-miR-6131, hsa-miR-615-3p, hsa-miR-616-3p, hsa-miR-627-3p, hsa-miR-635, hsa-miR-6508-3p,
hsa-miR-651-3p, hsa-miR-6510-3p, hsa-miR-6510-5p, hsa-miR-6512-3p, hsa-miR-654-5p, hsa-miR-655-5p, hsa-miR-657, hsa-miR-658, hsa-miR-660-3p, hsa-miR-661, hsa-miR-665, hsa-miR-670-3p, hsa-miR-671-3p, hsa-miR-671-5p, hsa-miR-6715a-3p, hsa-miR-6720-5p, hsa-miR-6727-3p, hsa-miR-6731-5p, hsa-miR-6732-3p, hsa-miR-6747-3p, hsa-miR-6749-3p, hsa-miR-6753-5p, hsa-miR-6756-5p, hsa-miR-6761-5p, hsa-miR-6766-5p,
hsa-miR-6774-5p, hsa-miR-6777-3p, hsa-miR-6783-5p, hsa-miR-6792-3p, hsa-miR-6798-3p, hsa-miR-6807-5p, hsa-miR-6818-5p, hsa-miR-6821-5p, hsa-miR-6824-5p, hsa-miR-6825-5p, hsa-miR-6832-5p, hsa-miR-6843-3p, hsa-miR-6848-3p, hsa-miR-6849-3p, hsa-miR-6851-5p, hsa-miR-6860, hsa-miR-6864-3p, hsa-miR-6867-5p, hsa-miR-6871-3p, hsa-miR-6872-3p, hsa-miR-6888-3p, hsa-miR-7-1-3p, hsa-miR-7-2-3p, hsa-miR-7106-5p, hsa-miR-7113-5p,
hsa-miR-7150, hsa-miR-7154-3p, hsa-miR-765, hsa-miR-766-3p, hsa-miR-767-5p, hsa-miR-7703, hsa-miR-7977, hsa-miR-8073, hsa-miR-8085, hsa-miR-8485, hsa-miR-873-3p, hsa-miR-9-5p, hsa-miR-92a-3p, hsa-miR-92b-3p, hsa-miR-93-5p, hsa-miR-939-3p, hsa-miR-9500, hsa-miR-98-5p

microRNA set: chondroitin sulfate biosynthetic process (GO:0030206)
